GO term: peptidoglycan transport
Species: Escherichia coli K-12
Database: Gene Ontology annotations
Description: The directed movement of peptidoglycans, a class of glycoconjugates found in bacterial cell walls, into, out of or within a cell, or between cells, by means of some agent such as a transporter or pore.
Identifier: GO:0015835
Synonyms: murein transport
Parent terms: is a nitrogen compound transport; is a carbohydrate derivative transport
Child terms with annotated genes: lipid-linked peptidoglycan transport (3)
Aspect: biological process
Evidence codes: IEA electronic annotation

Genes annotated directly (1):
- ampG (muropeptide:H(+) symporter): involved in, IEA

Further genes annotated to more specific terms (3):
ftsW mrdB murJ
